GOMF_GPI_LINKED_EPHRIN_RECEPTOR_ACTIVITY
Homo sapiens, MSigDB 2026.2.Hs, GO molecular function

GPI-linked ephrin receptor activity

Exact source: GO:0005004

Members (6):
EPHA5, EPHA3, EPHA4, EPHA7, EPHA8, NTRK1
